# developmental and epileptic encephalopathy 12

Organism: Rattus norvegicus
Source: Rat Genome Database disease ontology annotations
Evidence codes: ISO sequence orthology

A developmental and epileptic encephalopathy characterized by onset of refractory seizures in the first year of life with normal to mild developmental delay before onset of seizures but developmental regression and stagnation after seizure onset that has material basis in homozygous or compound heterozygous mutation in the PLCB1 gene on chromosome 20p12.3.

Genes annotated directly (12):
- Ankef1 (ankyrin repeat and EF-hand domain containing 1): ISO from ClinVar PMID:28492532
- Hao1 (hydroxyacid oxidase 1): ISO from ClinVar PMID:28492532
- Jag1 (jagged canonical Notch ligand 1): ISO from ClinVar PMID:28492532
- Mkks (MKKS centrosomal shuttling protein): ISO from ClinVar PMID:28492532
- Pak5 (p21 (RAC1) activated kinase 5): ISO from ClinVar PMID:28492532
- Plcb1 (phospholipase C beta 1): ISO from OMIM; ISO from ClinVar PMID:16199547
- Plcb4 (phospholipase C, beta 4): ISO from ClinVar PMID:28492532
- Pnkp (polynucleotide kinase 3'-phosphatase): ISO from ClinVar PMID:10446192
- Scn2a (sodium voltage-gated channel alpha subunit 2): ISO from ClinVar PMID:25741868
- Slx4ip (SLX4 interacting protein): ISO from ClinVar PMID:28492532
- Snap25 (synaptosome associated protein 25): ISO from ClinVar PMID:28492532
- Tmx4 (thioredoxin-related transmembrane protein 4): ISO from ClinVar PMID:28492532

Identifier: DOID:0080459
Synonyms: DEE12; early infantile epileptic encephalopathy 12; EIEE12; PLCB1-related disorder
Parent terms: is a early infantile epileptic encephalopathy; is a autosomal recessive disease; is a developmental and epileptic encephalopathy
